Organism: Danio rerio
Source: Alliance of Genome Resources disease annotations
Evidence codes: IEA electronic annotation

Associated genes (2):
- foxj1a (forkhead box J1a): implicated via orthology, IEA based on FOXJ1 (Hsa), Foxj1 (Mmu)
- foxj1b (forkhead box J1b): implicated via orthology, IEA based on FOXJ1 (Hsa), Foxj1 (Mmu)

Disease: primary ciliary dyskinesia 43
A primary ciliary dyskinesia characterized by reduced generation of multiple motile cilia, onset of respiratory insufficiency soon after birth, recurrent upper and lower respiratory infections,variable infertility, and laterality defects in about half of patients that has material basis in heterozygous mutation in FOXJ1 on chromosome 17q25.1.
Identifier: DOID:0111856
Synonyms: CILD43; FOXJ1-RELATED DISORDER; primary ciliary dyskinesia 43 with or without situs inversus
Parent terms: is a autosomal dominant disease; is a primary ciliary dyskinesia
